Relations of Homo sapiens TRRAP in curated interaction databases, through Pathway Commons

TRRAP interacts with ACTB (HPRD) [PMID 12963728, 14966270]; ACTC1 (BioGRID) [PMID 30890647]; ACTL6A (IntAct/BioGRID/HPRD) [PMID 11839798, 12963728, 14966270, 15647280, 16230350, 22939629 and 2 more]; ACTR5 (HPRD) [PMID 16230350]; ACTR6 (IntAct/HPRD) [PMID 15647280, 16230350, 24463511]; ACTR8 (HPRD) [PMID 16230350]; AK6 (HPRD) [PMID 11406595, 11564863, 12601814]; ANP32E (IntAct) [PMID 24463511]; AR (BioGRID) [PMID 35785414]; ATF2 (BIND) [PMID 15546613]; ATOH1 (BioGRID) [PMID 27542412]; ATXN7 (IntAct/BioGRID/HPRD) [PMID 15115762, 15932940, 16494529, 17375202, 18206972, 24981860 and 1 more]; ATXN7L2 (BioGRID) [PMID 24981860, 35271311]; ATXN7L3 (IntAct/BioGRID) [PMID 18206972, 19114550, 24981860, 26186194, 27601583, 28514442 and 2 more]; AURKA (BioGRID) [PMID 28218735]; AURKB (BioGRID) [PMID 31586073]; BRCA1 (HPRD) [PMID 16260778]; BRD4 (BioGRID) [PMID 30554943, 32416067]; BRD8 (IntAct/BioGRID/HPRD) [PMID 12963728, 14966270, 15647280, 16230350, 24463511, 26496610 and 3 more]; BRINP1 (IntAct/BioGRID) [PMID 26496610]; BTAF1 (BioGRID) [PMID 26344197]; CACNG5 (IntAct/BioGRID) [PMID 28514442, 33961781]; CDC20 (BioGRID) [PMID 23318449]; CDC42 (BioGRID) [PMID 31478661]; CDC5L (IntAct) [PMID 20467437].
TRRAP interacts with CDK8 (IntAct/BioGRID) [PMID 18418385]; CDKN1A (BioGRID) [PMID 12897156]; CISD1 (BioGRID) [PMID 36736316]; CIT (BioGRID) [PMID 31586073]; CREB3L1 (IntAct/BioGRID) [PMID 28514442, 33961781]; CRYAA (BioGRID) [PMID 33961781]; CSGALNACT1 (BioGRID) [PMID 33961781]; CSNK2A1 (BioGRID) [PMID 35271311]; CSNK2A2 (BioGRID) [PMID 35271311]; CTDP1 (IntAct/BioGRID) [PMID 31240132]; CTNNB1 (BioGRID) [PMID 16510874, 16510875, 18347063]; CUL1 (BioGRID) [PMID 19066453]; DCP2 (BioGRID) [PMID 24778252]; DCUN1D1 (IntAct/BioGRID) [PMID 21145461]; DMAP1 (IntAct/BioGRID/HPRD) [PMID 12963728, 14966270, 15647280, 16230350, 20946988, 24463511 and 2 more]; DOT1L (IntAct/BioGRID) [PMID 20203130]; DR1 (BioGRID) [PMID 24981860]; DYRK1B (IntAct/BioGRID) [PMID 32707033]; E2F1 (BIND/IntAct/BioGRID/HPRD) [PMID 9708738, 11418595, 11799067, 18542057]; E2F3 (IntAct) [PMID 22157815]; E2F4 (BIND/IntAct/BioGRID/HPRD) [PMID 11418595, 11799067, 15525513, 15782160]; ECT2 (BioGRID) [PMID 31586073]; EDC4 (BioGRID) [PMID 24981860]; EED (BioGRID) [PMID 24457600]; ELF1 (IntAct/BioGRID) [PMID 35140242].
TRRAP interacts with ELF2 (IntAct/BioGRID) [PMID 35140242]; ELF4 (IntAct/BioGRID) [PMID 35140242]; ENY2 (BioGRID) [PMID 18206972, 24981860, 35271311]; EP400 (IntAct/BioGRID/HPRD) [PMID 11509179, 12963728, 14966270, 15647280, 16230350, 24463511 and 3 more]; EPC1 (IntAct/BioGRID/HPRD) [PMID 12963728, 14966270, 15647280, 16230350, 24463511, 26496610 and 2 more]; EPC2 (IntAct/BioGRID/HPRD) [PMID 14966270, 15647280, 24463511, 26496610, 33961781, 35271311]; ESR1 (BIND/IntAct/BioGRID/HPRD) [PMID 11931763, 12738788, 31527615]; EZH2 (BioGRID) [PMID 27634302]; FBXO38 (BioGRID) [PMID 30804394]; FLI1 (BIND) [PMID 15735734]; FLT3 (IntAct/BioGRID) [PMID 35384245]; FOXO3 (IntAct/BioGRID) [PMID 25609649]; FOXR1 (IntAct/BioGRID) [PMID 25609649, 26186194, 28514442, 33961781]; FOXR2 (IntAct/BioGRID) [PMID 25609649, 26186194, 28514442, 33961781]; GAN (BioGRID) [PMID 26460568]; GCM1 (BIND) [PMID 15864327]; GRHL1 (IntAct) [PMID 35013237]; H2AZ1 (IntAct/BioGRID) [PMID 22467210, 24463511, 33961781]; H2BC1 (IntAct/BioGRID) [PMID 26186194, 28514442, 33961781]; H2BC10 (IntAct/BioGRID) [PMID 24463511, 33961781]; H2BC26 (BioGRID) [PMID 33961781]; H2BC3 (BioGRID) [PMID 27248496]; H2BC4 (IntAct/BioGRID) [PMID 24463511, 33961781]; H2BC6 (IntAct/BioGRID) [PMID 24463511, 33961781]; H2BC7 (IntAct/BioGRID) [PMID 24463511, 33961781].
TRRAP interacts with H2BC8 (IntAct/BioGRID) [PMID 24463511, 33961781]; H3-3A (BioGRID) [PMID 36089195]; H3-3B (BioGRID) [PMID 36089195]; H3C1 (IntAct/BioGRID) [PMID 24463511, 29568061, 36089195]; H3C10 (IntAct/BioGRID) [PMID 24463511, 29568061, 36089195]; H3C11 (IntAct/BioGRID) [PMID 24463511, 29568061, 36089195]; H3C12 (IntAct/BioGRID) [PMID 24463511, 29568061, 36089195]; H3C2 (IntAct/BioGRID) [PMID 24463511, 29568061, 36089195]; H3C3 (IntAct/BioGRID) [PMID 24463511, 29568061, 36089195]; H3C4 (IntAct/BioGRID) [PMID 24463511, 29568061, 36089195]; H3C6 (IntAct/BioGRID) [PMID 24463511, 29568061, 36089195]; H3C7 (IntAct/BioGRID) [PMID 24463511, 29568061, 36089195]; H3C8 (IntAct/BioGRID) [PMID 24463511, 29568061, 36089195]; H4C1 (IntAct/BioGRID) [PMID 24463511, 27248496, 30804502]; H4C11 (IntAct/BioGRID) [PMID 24463511, 27248496, 30804502]; H4C12 (IntAct/BioGRID) [PMID 24463511, 27248496, 30804502]; H4C13 (IntAct/BioGRID) [PMID 24463511, 27248496, 30804502]; H4C14 (IntAct/BioGRID) [PMID 24463511, 27248496, 30804502]; H4C15 (IntAct/BioGRID) [PMID 24463511, 27248496, 30804502]; H4C16 (IntAct/BioGRID) [PMID 24463511, 27248496, 30804502]; H4C2 (IntAct/BioGRID) [PMID 24463511, 27248496, 30804502]; H4C3 (IntAct/BioGRID) [PMID 24463511, 27248496, 30804502]; H4C4 (IntAct/BioGRID) [PMID 24463511, 27248496, 30804502]; H4C5 (IntAct/BioGRID) [PMID 24463511, 27248496, 30804502]; H4C6 (IntAct/BioGRID) [PMID 24463511, 27248496, 30804502].
TRRAP interacts with H4C8 (IntAct/BioGRID) [PMID 24463511, 27248496, 30804502]; H4C9 (IntAct/BioGRID) [PMID 24463511, 27248496, 30804502]; HDAC6 (BioGRID) [PMID 26643866]; HIF1A (BioGRID) [PMID 27320910]; HNF1B (IntAct/BioGRID) [PMID 35140242]; HNF4A (IntAct/BioGRID) [PMID 35140242]; HNRNPL (BioGRID) [PMID 28611215]; HSF1 (BioGRID) [PMID 35906200]; HSPA1A (HPRD) [PMID 12963728]; HSPA1B (HPRD) [PMID 12963728]; ING1 (BioGRID) [PMID 12015309]; ING3 (IntAct/BioGRID/HPRD) [PMID 12963728, 14966270, 15647280, 16230350, 16387653, 24463511 and 2 more]; ING5 (BioGRID) [PMID 33961781]; INO80B (HPRD) [PMID 16230350]; INO80C (HPRD) [PMID 16230350]; INO80E (HPRD) [PMID 16230350]; IPO9 (IntAct) [PMID 24463511]; IRF2BP2 (BioGRID) [PMID 26593974]; JAZF1 (IntAct/BioGRID) [PMID 26496610, 31281901, 33961781]; JUN (BIND) [PMID 15546613]; KAT14 (BioGRID) [PMID 24981860]; KAT2A (IntAct/BioGRID/HPRD) [PMID 10373431, 10611234, 11406595, 11931763, 12660246, 15115762 and 8 more]; KAT2B (BioGRID/HPRD) [PMID 9885574, 10966108, 11509179, 11564863, 12601814, 24981860 and 1 more]; KAT5 (IntAct/BioGRID/HPRD) [PMID 10966108, 12963728, 14966270, 15647280, 16230350, 16387653 and 8 more]; KDM4A (IntAct) [PMID 23871696].
TRRAP interacts with KDM5C (BioGRID) [PMID 33961781]; KIF20A (BioGRID) [PMID 31586073]; KLF12 (IntAct/BioGRID) [PMID 35140242]; KMT2A (BIND) [PMID 15960974]; KPNA1 (BioGRID) [PMID 33961781]; KRT72 (IntAct/BioGRID) [PMID 26496610]; LHX4 (IntAct/BioGRID) [PMID 35140242]; MAD2L2 (BioGRID) [PMID 30154076]; MAX (DIP/BioGRID/HPRD) [PMID 9708738, 10611234, 12660246, 20946988, 29028833, 33961781 and 1 more]; MBIP (BioGRID) [PMID 24981860]; MBTD1 (IntAct/BioGRID) [PMID 27153538, 31281901, 35705031]; MEAF6 (IntAct/BioGRID/HPRD) [PMID 12963728, 14966270, 15647280, 16230350, 28514442, 33961781]; MED1 (IntAct/BioGRID) [PMID 18418385]; MED12 (IntAct/BioGRID) [PMID 18418385]; MED13 (IntAct/BioGRID) [PMID 18418385]; MED14 (IntAct/BioGRID) [PMID 18418385]; MED15 (IntAct/BioGRID) [PMID 18418385]; MED16 (IntAct/BioGRID) [PMID 18418385]; MED17 (IntAct/BioGRID) [PMID 18418385]; MED23 (IntAct/BioGRID) [PMID 18418385]; MED24 (IntAct/BioGRID) [PMID 18418385]; MED25 (BioGRID) [PMID 18418385]; MED26 (BioGRID) [PMID 18418385]; MEN1 (BioGRID) [PMID 35850772]; MKI67 (IntAct/BioGRID) [PMID 26949251].
TRRAP interacts with MLLT3 (IntAct) [PMID 20203130]; MORF4L1 (IntAct/BioGRID/HPRD) [PMID 12963728, 14966270, 15647280, 16230350, 19553677, 20332121 and 6 more]; MORF4L2 (IntAct/BioGRID/HPRD) [PMID 12963728, 15647280, 16230350, 20332121, 24463511, 26344197 and 3 more]; MPHOSPH8 (BioGRID) [PMID 26496610]; MRE11 (BioGRID) [PMID 23318449]; MRFAP1 (IntAct) [PMID 17353931]; MRGBP (IntAct/BioGRID/HPRD) [PMID 12963728, 15647280, 16230350, 24463511, 28514442, 33961781]; MSH2 (HPRD) [PMID 16260778]; MSH6 (HPRD) [PMID 16260778]; MYC (BIND/IntAct/DIP/BioGRID/HPRD) [PMID 9708738, 10611234, 11511539, 11839798, 12077335, 12660246 and 12 more]; MYCL (IntAct/BioGRID) [PMID 28514442, 33961781]; MYCN (BioGRID) [PMID 17704800, 35013218]; MYOD1 (IntAct/BioGRID) [PMID 35140242]; NAP1L1 (IntAct) [PMID 24463511]; NBR1 (BioGRID) [PMID 33545068]; NCBP1 (BioGRID) [PMID 26496610]; NCK1 (IntAct/BioGRID) [PMID 26496610]; NFATC1 (BioGRID) [PMID 27637333]; NFATC2 (BioGRID) [PMID 27637333]; NFIX (IntAct/BioGRID) [PMID 35140242]; NFRKB (HPRD) [PMID 16230350]; NPAT (BioGRID) [PMID 17967892, 22288532]; NPM1 (BioGRID) [PMID 23402259]; OBSL1 (BioGRID) [PMID 24711643]; OCIAD1 (BioGRID) [PMID 33961781].
TRRAP interacts with OFD1 (BioGRID) [PMID 17761535]; PARP1 (IntAct) [PMID 24463511]; PLAC1 (IntAct/BioGRID) [PMID 26186194, 28514442, 33961781]; PLEKHA4 (BioGRID) [PMID 31091453]; PLK1 (BioGRID) [PMID 35906200]; POLR1G (BioGRID) [PMID 34079125]; POLR2A (BIND) [PMID 15899964]; PRC1 (BioGRID) [PMID 31586073]; PRKDC (IntAct) [PMID 24463511]; PRKN (BioGRID) [PMID 35256949]; PYGO2 (BioGRID) [PMID 20937768]; RAD50 (HPRD) [PMID 16260778]; RAMP2 (HPRD) [PMID 16230350]; RARA (BioGRID) [PMID 23402259]; RBL2 (BIND) [PMID 15525513]; RECQL4 (BioGRID) [PMID 29229926]; RHOA (BioGRID) [PMID 31871319]; RIOX1 (BioGRID) [PMID 17308053]; RPS6KA1 (BioGRID) [PMID 35271311]; RUVBL1 (IntAct/BioGRID/HPRD) [PMID 11839798, 12963728, 14966270, 15647280, 16230350, 20371770 and 7 more]; RUVBL2 (IntAct/BioGRID/HPRD) [PMID 12963728, 14966270, 15647280, 16230350, 24463511, 26496610 and 4 more]; SCN3B (IntAct/BioGRID) [PMID 28514442, 33961781]; SENP3 (BioGRID) [PMID 26511642]; SF3B3 (BioGRID/HPRD) [PMID 11406595, 11564863, 12601814, 35271311]; SF3B5 (BioGRID) [PMID 35271311].
TRRAP interacts with SGF29 (IntAct/BioGRID) [PMID 20508642, 20850016, 24981860, 26496610, 33961781, 35271311]; SIM2 (BIND) [PMID 11782478]; SIRT6 (BioGRID) [PMID 34244565]; SIRT7 (BioGRID) [PMID 22586326]; SKP1 (BioGRID) [PMID 19066453]; SLFN11 (BioGRID) [PMID 33536335]; SMC3 (BioGRID) [PMID 31010829]; SMNDC1 (IntAct) [PMID 17353931]; SOHLH1 (BioGRID) [PMID 33961781]; SOX3 (BioGRID) [PMID 23884650]; SOX9 (IntAct/BioGRID) [PMID 35140242]; SPDL1 (BioGRID) [PMID 30258100]; SRCAP (IntAct/HPRD) [PMID 15647280, 16230350, 24463511]; SREBF1 (BioGRID) [PMID 20534441]; SREBF2 (BioGRID) [PMID 22288532]; SSRP1 (IntAct) [PMID 24463511]; STAG2 (BioGRID) [PMID 31010829]; STAT2 (IntAct/BioGRID) [PMID 28514442, 33961781]; SUPT16H (IntAct) [PMID 24463511]; SUPT20H (IntAct/BioGRID) [PMID 19114550, 24981860, 26496610, 33961781, 35271311]; SUPT3H (IntAct/BioGRID/HPRD) [PMID 10373431, 11406595, 11564863, 12601814, 18838386, 23044487 and 3 more]; SUPT7L (IntAct/BioGRID/HPRD) [PMID 11564863, 24981860, 26496610, 35271311]; SUZ12 (BIND/BioGRID) [PMID 15225548, 27634302]; TADA1 (IntAct/BioGRID/HPRD) [PMID 11564863, 24981860, 26186194, 26496610, 28514442, 33961781 and 1 more]; TADA2A (BioGRID/HPRD) [PMID 10373431, 24981860].
TRRAP interacts with TADA2B (IntAct/BioGRID) [PMID 24981860, 26186194, 26496610, 28514442, 33961781, 35271311]; TADA3 (IntAct/BioGRID/HPRD) [PMID 10373431, 11406595, 11564863, 24981860, 26186194, 26496610 and 3 more]; TAF1 (BIND/HPRD) [PMID 11564863, 15899964]; TAF10 (IntAct/BioGRID/HPRD) [PMID 10373431, 11406595, 11564863, 12601814, 15115762, 17643375 and 2 more]; TAF12 (BioGRID/HPRD) [PMID 11406595, 11564863, 12601814, 24981860, 33961781, 35271311]; TAF2 (IntAct/HPRD) [PMID 10373431, 11406595, 11564863, 12601814]; TAF4 (IntAct/BioGRID/HPRD) [PMID 10373431, 11406595, 11564863, 12601814, 18418385, 22939629]; TAF5 (IntAct/BioGRID/HPRD) [PMID 10373431, 11406595, 11564863, 12601814, 15870280]; TAF5L (IntAct/BioGRID/HPRD) [PMID 10373431, 11406595, 11564863, 12601814, 24981860, 35271311]; TAF6 (BioGRID/HPRD) [PMID 11406595, 11564863, 12601814, 15870280]; TAF6L (IntAct/BioGRID/HPRD) [PMID 11406595, 11564863, 12601814, 24981860, 28514442, 33961781 and 1 more]; TAF7 (BioGRID/HPRD) [PMID 11564863, 22939629]; TAF9 (BioGRID/HPRD) [PMID 11406595, 11564863, 12601814, 24981860, 35271311]; TAF9B (BioGRID) [PMID 15899866, 24981860, 35271311]; TAL1 (BioGRID) [PMID 16407974]; TBP (HPRD) [PMID 11564863]; TCF3 (BioGRID) [PMID 23044487]; TELO2 (IntAct/BioGRID) [PMID 18160036, 20427287]; TIPARP (BioGRID) [PMID 35439318]; TOP3B (BioGRID) [PMID 35748872]; TP53 (BioGRID) [PMID 12138177, 18250150]; TRIM28 (BioGRID) [PMID 29955894]; TRIM33 (BioGRID) [PMID 35906200]; TRIM52 (BioGRID) [PMID 33961781]; TRIM67 (BioGRID) [PMID 36215168].
TRRAP interacts with TROAP (HPRD) [PMID 16230350]; TTI1 (IntAct/BioGRID) [PMID 20371770, 20427287, 26496610]; TTI2 (IntAct/BioGRID) [PMID 26496610]; USF1 (BioGRID) [PMID 17846119, 21653943]; USP22 (IntAct/BioGRID) [PMID 18206972, 18206973, 19114550, 19615732, 24981860, 35271311]; USP27X (BioGRID) [PMID 24981860]; USP7 (BioGRID) [PMID 25925205]; VIRMA (BioGRID) [PMID 29507755]; VPS72 (IntAct/BioGRID/HPRD) [PMID 15647280, 16230350, 24463511, 26496610, 29028833, 35271311]; WDR37 (BioGRID) [PMID 24981860]; WDR76 (BioGRID) [PMID 27248496, 31353912]; XRCC5 (IntAct) [PMID 24463511]; XRCC6 (IntAct) [PMID 24463511]; YEATS2 (BioGRID) [PMID 24981860]; YEATS4 (IntAct/BioGRID/HPRD) [PMID 12963728, 14966270, 15647280, 16230350, 24463511, 26186194 and 3 more]; YIF1A (HPRD) [PMID 12963728]; YY1 (IntAct/BioGRID) [PMID 35140242]; ZMYM2 (BioGRID) [PMID 32891193]; ZNF148 (BioGRID) [PMID 21828133]; ZNHIT1 (IntAct/HPRD) [PMID 15647280, 16230350, 24463511]; ZRANB1 (BioGRID) [PMID 33853758]; ZXDB (BioGRID) [PMID 33961781]; ZZZ3 (BioGRID) [PMID 24981860].
TRRAP is affected by zinc atom (IntAct) [PMID 9603525, 10373431, 10591645, 11406595, 11564863, 14681455 and 12 more].
TRRAP is in a complex with ACTB (IntAct/CORUM) [PMID 11509179, 12963728, 14681455, 14966270, 15647280, 27153538]; ACTL6A (IntAct/CORUM) [PMID 10882073, 10966108, 11509179, 11839798, 12963728, 14681455 and 4 more]; ADA (CORUM) [PMID 26468280]; ATXN7 (IntAct/CORUM) [PMID 9603525, 10373431, 10591645, 11406595, 11564863, 12601814 and 15 more]; ATXN7L1 (CORUM) [PMID 26468280]; ATXN7L2 (CORUM) [PMID 26468280]; ATXN7L3 (IntAct/CORUM) [PMID 9603525, 10373431, 10591645, 11406595, 11564863, 14681455 and 15 more]; BRCA1 (CORUM) [PMID 16260778]; BRD8 (IntAct/CORUM) [PMID 12963728, 14681455, 14966270, 15647280, 16387653, 27153538]; DMAP1 (IntAct/CORUM) [PMID 12963728, 14681455, 14966270, 15647280, 16387653, 27153538]; ENY2 (IntAct/CORUM) [PMID 9603525, 10373431, 10591645, 11406595, 11564863, 14681455 and 13 more]; EP400 (IntAct/CORUM) [PMID 11509179, 12963728, 14681455, 14966270, 15647280, 16387653 and 1 more]; EPC1 (IntAct/CORUM) [PMID 12963728, 14681455, 14966270, 15647280, 16387653, 27153538]; EPC2 (IntAct/CORUM) [PMID 12963728, 14681455, 14966270, 15647280, 16387653, 27153538]; ESR1 (CORUM) [PMID 11931763]; ING3 (IntAct/CORUM) [PMID 12963728, 14681455, 14966270, 15647280, 16387653, 27153538]; KAT2A (IntAct/CORUM) [PMID 9603525, 10373431, 10591645, 10611234, 11406595, 11564863 and 20 more]; KAT2B (IntAct/CORUM) [PMID 9674425, 9880483, 9885574, 10637607, 11564863, 14681455 and 13 more]; KAT5 (IntAct/CORUM) [PMID 10966108, 12963728, 14681455, 14966270, 15647280, 16387653 and 1 more]; MAX (CORUM) [PMID 10611234]; MBTD1 (IntAct) [PMID 12963728, 14681455, 14966270, 15647280, 27153538]; MEAF6 (IntAct/CORUM) [PMID 12963728, 14681455, 14966270, 15647280, 16387653, 27153538]; MED1 (CORUM) [PMID 11931763]; MED12 (CORUM) [PMID 11931763]; MED13 (CORUM) [PMID 11931763].
TRRAP is in a complex with MED14 (CORUM) [PMID 11931763]; MED16 (CORUM) [PMID 11931763]; MED17 (CORUM) [PMID 11931763]; MED23 (CORUM) [PMID 11931763]; MED24 (CORUM) [PMID 11931763]; MORF4L1 (IntAct/CORUM) [PMID 12963728, 14681455, 14966270, 15647280, 16387653, 27153538]; MORF4L2 (IntAct/CORUM) [PMID 12963728, 14681455, 14966270, 15647280, 27153538]; MRE11 (CORUM) [PMID 16382133]; MRGBP (IntAct/CORUM) [PMID 12963728, 14681455, 14966270, 15647280, 27153538]; MSH2 (CORUM) [PMID 16260778]; MSH6 (CORUM) [PMID 16260778]; MYC (CORUM) [PMID 10611234, 10882073, 11839798]; NBN (CORUM) [PMID 16382133]; RAD50 (CORUM) [PMID 16382133]; RUVBL1 (IntAct/CORUM) [PMID 10882073, 10966108, 11509179, 11839798, 12963728, 14681455 and 4 more]; RUVBL2 (IntAct/CORUM) [PMID 10882073, 10966108, 11509179, 11839798, 12963728, 14681455 and 4 more]; SAP130 (CORUM) [PMID 18838386]; SF3B3 (IntAct/CORUM) [PMID 9603525, 10373431, 10591645, 11564863, 12601814, 14681455 and 13 more]; SF3B5 (IntAct) [PMID 11564863, 14681455, 15115762, 18206972, 18250150, 18936164 and 8 more]; SGF29 (IntAct/CORUM) [PMID 11564863, 14681455, 15115762, 18206972, 18250150, 18838386 and 10 more]; SRCAP (CORUM) [PMID 14966270]; SUPT20H (IntAct/CORUM) [PMID 11564863, 14681455, 15115762, 18206972, 18250150, 18838386 and 10 more]; SUPT3H (IntAct/CORUM) [PMID 9603525, 9674425, 9880483, 9885574, 10373431, 10591645 and 22 more]; SUPT7L (IntAct/CORUM) [PMID 11564863, 14681455, 15115762, 18206972, 18250150, 18838386 and 10 more]; TADA1 (IntAct/CORUM) [PMID 11564863, 14681455, 15115762, 18206972, 18250150, 18838386 and 9 more].
TRRAP is in a complex with TADA2A (IntAct/CORUM) [PMID 9674425, 9880483, 9885574, 10637607, 14681455, 17694077]; TADA2B (IntAct/CORUM) [PMID 11564863, 14681455, 15115762, 18206972, 18206973, 18250150 and 11 more]; TADA3 (IntAct/CORUM) [PMID 9603525, 9674425, 9880483, 9885574, 10373431, 10591645 and 23 more]; TAF10 (IntAct/CORUM) [PMID 9603525, 9674425, 9880483, 9885574, 10373431, 10591645 and 23 more]; TAF12 (IntAct/CORUM) [PMID 9603525, 9674425, 9880483, 9885574, 10373431, 10591645 and 21 more]; TAF13 (CORUM) [PMID 10591645]; TAF2 (IntAct/CORUM) [PMID 9603525, 10373431, 10591645, 11406595, 12601814, 14681455 and 4 more]; TAF4 (IntAct/CORUM) [PMID 9603525, 10373431, 10591645, 11406595, 12601814, 14681455 and 4 more]; TAF5 (IntAct/CORUM) [PMID 9603525, 10373431, 10591645, 11406595, 12601814, 14681455 and 4 more]; TAF5L (IntAct/CORUM) [PMID 9603525, 9674425, 9880483, 9885574, 10373431, 10591645 and 22 more]; TAF6 (IntAct/CORUM) [PMID 9603525, 10373431, 10591645, 11406595, 12601814, 14681455 and 4 more]; TAF6L (IntAct/CORUM) [PMID 9603525, 9674425, 9880483, 9885574, 10373431, 10591645 and 20 more]; TAF7 (IntAct/CORUM) [PMID 9603525, 10373431, 10591645, 11406595, 12601814, 14681455 and 4 more]; TAF9 (IntAct/CORUM) [PMID 9603525, 9674425, 9880483, 9885574, 10373431, 10591645 and 22 more]; TAF9B (CORUM) [PMID 15899866, 18206973, 26468280]; USP22 (IntAct/CORUM) [PMID 9603525, 10373431, 10591645, 11406595, 11564863, 14681455 and 15 more]; VPS72 (IntAct/CORUM) [PMID 12963728, 14681455, 14966270, 15647280, 27153538]; YEATS4 (IntAct/CORUM) [PMID 12963728, 14681455, 14966270, 15647280, 16387653, 27153538].